# abnormal metacarpal bone morphology

Organism: Mus musculus
Source: Mouse Genome Informatics, Mammalian Phenotype annotations of single-gene genotypes

any structural anomaly in the five bones of the forepaws/hands that articulate proximally with the carpal bones and distally with the phalanges

Genes whose perturbation gives this phenotype (21):
- Foxc1 (forkhead box C1): Foxc1<ch>/Foxc1<ch>
- Lifr (LIF receptor alpha): Lifr<tm1Imx>/Lifr<tm1Imx> PMID:7789261
- Chsy1 (chondroitin sulfate synthase 1): Chsy1<tm1Lex>/Chsy1<tm1Lex> PMID:22280990
- Hotair (HOX transcript antisense RNA (non-protein coding)): Hotair<tm1.1Hyc>/Hotair<tm1.1Hyc> PMID:24075995
- Cbfb (core binding factor beta): Cbfb<tm2.1Spe>/Cbfb<tm2.1Spe> PMID:16940420; Cbfb<tm1Spe>/Cbfb<tm2.1Spe> PMID:16940420
- Lnpk (lunapark, ER junction formation factor): Lnpk<Ul>/Lnpk<+> PMID:2338491
- Fgr (FGR proto-oncogene, Src family tyrosine kinase): Fgr<Mhdaali18>/Fgr<Mhdaali18> PMID:16964445
- Bmpr1b (bone morphogenetic protein receptor, type 1B): Bmpr1b<Tg(ACTB-FLP)4917Dym>/Bmpr1b<Tg(ACTB-FLP)4917Dym> PMID:10631181
- Prrx1 (paired related homeobox 1): Prrx1<tm1Tex>/Prrx1<tm1Tex> PMID:9729491
- Gli3 (GLI-Kruppel family member GLI3): Gli3<Xt>/Gli3<Xt> PMID:6049666
- Sp3 (trans-acting transcription factor 3): Sp3<tm1Sus>/Sp3<tm1Sus> PMID:11472836
- Inpp5e (inositol polyphosphate-5-phosphatase E): Inpp5e<tm1.2Ssch>/Inpp5e<tm1.2Ssch> PMID:19668215
- Npr3 (natriuretic peptide receptor 3): Npr3<stri>/Npr3<stri> PMID:10468599
- Rpl38 (ribosomal protein L38): Rpl38<Ts>/Rpl38<+>
- Evx2 (even-skipped homeobox 2): Evx2<tm1Ddu>/Evx2<tm1Ddu> PMID:8978698
- Hoxd13 (homeobox D13): Hoxd13<tm1Ddu>/Hoxd13<tm1Ddu> PMID:8898214; Hoxd13<tm1Ddu>/Hoxd13<tm1Ddu> PMID:8978698; Hoxd13<Dyc>/Hoxd13<Dyc> PMID:19546318
- Hoxa13 (homeobox A13): Hoxa13<Hd>/Hoxa13<Hd> PMID:5519671
- Fmn1 (formin 1): Fmn1<ld-3J>/Fmn1<ld-3J>
- Scube3 (signal peptide, CUB domain, EGF-like 3): Scube3<m1Mhda>/Scube3<m1Mhda> PMID:27815347
- Fstl1 (follistatin-like 1): Fstl1<tm1.2Mvdh>/Fstl1<tm1.2Mvdh> PMID:21826198
- Gdf5 (growth differentiation factor 5): Gdf5<bp-3J>/Gdf5<bp-3J> PMID:9012517; Gdf5<bp>/Gdf5<bp>

Further genes annotated to more specific terms (16):
Sall1, Fbn1, Pth, Tbx15, Tbx3, Adamts17, Shh, Sall4, Gas1, Hoxd11, Hoxd12, Ror2, Grem1, Lrp4, Sfrp2, Zic2

Identifier: MP:0003073
Parent terms: is a abnormal limb long bone morphology
Child terms with annotated genes: absent metacarpal bones (1); short metacarpal bones (14); decreased metacarpal bone number (1); metacarpal bone hypoplasia (1); elongated metacarpal bones (2); fused metacarpal bones (6)
